asymmetric synapse (GO:0032279)
Homo sapiens, miEAA, GO Annotations indirect mature

microRNAs (50):
hsa-miR-664b-3p, hsa-miR-186-5p, hsa-miR-34a-5p, hsa-miR-6720-5p, hsa-miR-484, hsa-miR-552-3p, hsa-miR-329-5p, hsa-miR-6832-3p, hsa-miR-6868-3p, hsa-miR-4713-5p, hsa-miR-5696, hsa-miR-766-3p, hsa-miR-96-5p, hsa-miR-34c-5p, hsa-miR-579-3p, hsa-miR-629-3p, hsa-miR-6867-3p, hsa-miR-4659a-3p, hsa-miR-4641, hsa-miR-211-5p, hsa-miR-20a-5p, hsa-miR-204-5p, hsa-miR-1248, hsa-miR-1255a, hsa-miR-92a-3p,
hsa-miR-4659b-3p, hsa-miR-335-3p, hsa-miR-4685-3p, hsa-miR-92b-3p, hsa-miR-5586-5p, hsa-miR-6875-3p, hsa-miR-6849-3p, hsa-miR-500a-5p, hsa-miR-652-5p, hsa-miR-4469, hsa-miR-32-5p, hsa-miR-6835-3p, hsa-miR-124-3p, hsa-miR-1255b-5p, hsa-miR-6512-3p, hsa-miR-335-5p, hsa-miR-6744-5p, hsa-miR-4287, hsa-miR-758-3p, hsa-miR-539-5p, hsa-miR-2113, hsa-miR-1237-3p, hsa-miR-7113-3p, hsa-miR-181b-5p, hsa-miR-5010-3p
